cold sensitivity: increased (part 1 of 2)
Saccharomyces cerevisiae S288C, Saccharomyces Genome Database phenotype annotations

Sensitivity to temperatures that are lower than optimal growth temperature.

Genes whose perturbation gives this phenotype (328):
- AAH1: null, classical genetics, reduced temperature (20°C) PMID:19806183
- ACO1: null, systematic mutation set, reduced temperature (15°C), growth is reduced by 50% of more relative to wt after exposure to reduced temperature for 20 hours a PMID:18245339
- ACT1: reduction of function, classical genetics, reduced temperature (15°C) PMID:8245125; dominant negative, classical genetics, reduced temperature (22°C), Pathogenic human variant recreated as pseudoheterozygote in haploid wild-type S. cerevisiae strain PMID:34970864
- AIM24 (Aim24p): null, classical genetics, glycerol (SG) | decreased temperature (24°C) PMID:24928273
- AKR1: null, systematic mutation set, reduced temperature (15°C), growth is reduced by 50% of more relative to wt after exposure to reduced temperature for 20 hours a PMID:18245339
- APQ12: null, classical genetics, reduced temperature (16°C), cells are barely able to grow PMID:17724120; null, classical genetics, reduced temperature (16°C) PMID:20016074
- ARB1: repressible, classical genetics, reduced temperature (26°C) PMID:32320318
- ARC1: null, classical genetics, reduced temperature (15°C) PMID:8895587
- ARF2: conditional, classical genetics, reduced temperature (23°C) PMID:8945477
- ARG82: null, systematic mutation set, reduced temperature (15°C), growth is reduced by 50% of more relative to wt after exposure to reduced temperature for 20 hours a PMID:18245339
- ARO1: null, systematic mutation set, reduced temperature (15°C), growth is reduced by 50% of more relative to wt after exposure to reduced temperature for 20 hours a PMID:18245339
- ARO2: null, systematic mutation set, reduced temperature (15°C), growth is reduced by 50% of more relative to wt after exposure to reduced temperature for 20 hours a PMID:18245339
- ARP4: null, classical genetics PMID:30025887
- ARV1: null, classical genetics, reduced temperature (16°C), slow growth relative to wt PMID:32449190
- ATP15: null, systematic mutation set, reduced temperature (15°C), growth is reduced by 50% of more relative to wt after exposure to reduced temperature for 20 hours a PMID:18245339
- ATP5: conditional, classical genetics, reduced temperature (18°C), respiratory growth is cold-sensitive PMID:8168623
- AVL9: null, systematic mutation set, reduced temperature (15°C), growth is reduced by 50% of more relative to wt after exposure to reduced temperature for 20 hours a PMID:18245339
- BAP2: overexpression, homozygous diploid, reduced temperature (10°C) PMID:25725023
- BCK1: null, classical genetics, reduced temperature (12°C) PMID:22747505
- BDF1: null, classical genetics, reduced temperature (16°C) PMID:7816623
- BDP1: conditional, classical genetics, reduced temperature (18°C) PMID:11971960
- BEM4: null, classical genetics, reduced temperature (14°C) PMID:8754840
- BIM1: null, classical genetics, reduced temperature (11°C), poor growth at temperatures below 14°C PMID:9398684
- BRF1: conditional, classical genetics, reduced temperature (18°C) PMID:1398071; reduction of function, classical genetics, reduced temperature (18°C) PMID:10733531
- BRL1: conditional, classical genetics, reduced temperature (16°C) PMID:26432634
- BRR1: conditional, classical genetics, reduced temperature (17°C) PMID:8861964
- BRR2: reduction of function, classical genetics, restrictive temperature (15°C) PMID:19878916
- BRR6: conditional, classical genetics, reduced temperature (16°C) PMID:20016074; conditional, classical genetics, reduced temperature (16°C) PMID:26432634; conditional, classical genetics, reduced temperature (16°C), negligible growth at reduced temperature relative to wt using a plasmid shuffle; suppressed by mild  PMID:41699387
- BTS1: null, classical genetics, reduced temperature (14°C), no growth at 14 deg C, and slow growth at 25 deg C PMID:7665600
- BUR6 (negative cofactor 2 transcription regulator complex subunit BUR6): conditional, classical genetics, reduced temperature (11°C) PMID:10713169
- CBP2: null, classical genetics, reduced temperature (20°C), effect is slight PMID:19806183
- CCH1: null, classical genetics, low calcium minimal medium (less than 10 mM CaCl2) | reduced PMID:16223494
- CCR4 (CCR4-NOT core exoribonuclease subunit CCR4): null, classical genetics, reduced temperature (13°C) PMID:12395202; null, classical genetics, reduced temperature (12°C) PMID:27864078
- CCT6: conditional, classical genetics, reduced temperature (15°C), lethal at reduced temperature, but unaffected at 30 and 37 deg C PMID:9409825; conditional, classical genetics, reduced temperature (15°C), lethal at reduced temperature and mild heat sensitivity at 37 deg C PMID:9409825; conditional, classical genetics, reduced temperature (15°C), lethal at reduced temperature PMID:9409825
- CDC11: conditional, classical genetics, reduced temperature (17°C) PMID:6749598
- CDC28: reduction of function, classical genetics, reduced temperature (15°C) PMID:9891070
- CDC42: conditional, classical genetics, reduced temperature (16°C) PMID:9422741; dominant negative, classical genetics, reduced temperature (23°C) PMID:9422741; gain of function, classical genetics, reduced temperature (23°C) PMID:9422741
- CDC45: conditional, classical genetics, reduced temperature (17°C) PMID:6749598; conditional, homozygous diploid, reduced temperature (12°C) PMID:2044962
- CDC48: conditional, classical genetics, reduced temperature (17°C) PMID:6749598
- CDC50: conditional, classical genetics, reduced temperature (17°C) PMID:6749598; conditional, classical genetics, reduced temperature (14°C) PMID:11180453; null, classical genetics, reduced temperature (14°C) PMID:11180453; 3 more
- CDC55: null, classical genetics, reduced temperature (16°C) PMID:21536748
- CDC73: null, classical genetics, reduced temperature (13°C) PMID:12395202
- CGI121: null, systematic mutation set, reduced temperature (15°C), growth is reduced by 50% of more relative to wt after exposure to reduced temperature for 20 hours a PMID:18245339
- CHC1: null, systematic mutation set, reduced temperature (15°C), growth is reduced by 50% of more relative to wt after exposure to reduced temperature for 20 hours a PMID:18245339
- CIN1: null, classical genetics, reduced temperature (11°C) PMID:2403635
- CIN2: null, classical genetics, reduced temperature (11°C) PMID:2403635
- CIN4: null, classical genetics, reduced temperature (11°C) PMID:2403635
- CKA1: null, classical genetics, reduced temperature (20°C) PMID:19806183
- CKS1: null, classical genetics PMID:15467473
- COG2: null, classical genetics, reduced temperature (21°C) PMID:9606204
- CSE1 (importin-alpha export receptor): conditional, classical genetics, reduced temperature (11°C), cells arrest with large buds PMID:8336709
- CSE2: conditional, classical genetics, reduced temperature (11°C), cells arrest with large buds PMID:8336709; null, classical genetics, reduced temperature (15°C) PMID:8336709
- CSF1 (Csf1p): null, systematic mutation set, reduced temperature (15°C), growth is reduced by 50% of more relative to wt after exposure to reduced temperature for 20 hours a PMID:18245339; reduction of function, classical genetics, YPD PMID:35188676
- CSL4: unspecified, classical genetics, reduced temperature (8°C), in a host containing M1 or M2 dsRNA PMID:6371496
- CSM1: null, classical genetics, reduced temperature (20°C) PMID:19806183
- CST6: null, classical genetics, reduced temperature (18°C) PMID:11274415
- CTK1: null, classical genetics, reduced temperature (12°C) PMID:1820212; null, classical genetics, reduced temperature (15°C) PMID:15520468
- CTK3: null, classical genetics, reduced temperature (15°C) PMID:15520468
- CTR9: null, classical genetics, reduced temperature (13°C) PMID:12395202
- CWC23: null, classical genetics, reduced temperature (15°C) PMID:10029993
- DBF4 (protein serine/threonine kinase activating protein DBF4): conditional, classical genetics, reduced temperature (14°C) PMID:9407029
- DBP10: conditional, classical genetics, reduced temperature (18°C) PMID:10871363
- DBP2: null, classical genetics, reduced temperature (16°C) PMID:22679025
- DBP7: null, classical genetics, reduced temperature (18°C) PMID:9582098; null, classical genetics, reduced temperature (22°C) PMID:34686656
- DED1: conditional, classical genetics, reduced temperature (15°C) PMID:9045610
- DLT1: null, systematic mutation set, reduced temperature (15°C), growth is reduced by 50% of more relative to wt after exposure to reduced temperature for 20 hours a PMID:18245339
- DRS1 (putative ATP-dependent RNA helicase): conditional, classical genetics, reduced temperature (13°C) PMID:8247005; conditional, classical genetics, reduced temperature (13°C) PMID:1454790
- DRS2: conditional, classical genetics, reduced temperature (13°C) PMID:8247005; null, classical genetics, reduced temperature (20°C) PMID:19805341; null, classical genetics, reduced temperature (18°C) PMID:24272750; 2 more
- DST1: null, classical genetics, reduced temperature (16°C) PMID:18628399
- DUO1: reduction of function, classical genetics, reduced temperature (14°C) PMID:23275890
- ELA1: null, classical genetics, reduced temperature (20°C) PMID:19806183
- ENV11: null, classical genetics, reduced temperature (15°C) PMID:21912603
- ERG24: null, systematic mutation set, reduced temperature (15°C), growth is reduced by 50% of more relative to wt after exposure to reduced temperature for 20 hours a PMID:18245339
- ERG6: conditional, classical genetics, reduced temperature (22°C), fail to grow at 22 deg C and 30 deg C; suppressed by high concentrations of tryptophan PMID:2677674
- ESL2: null, classical genetics, reduced temperature (20°C), effect is slight PMID:19806183
- EXO70: conditional, classical genetics, reduced temperature (14°C) PMID:19955214
- FES1: null, classical genetics, reduced temperature (23°C) PMID:31242183
- FHL1: conditional, homozygous diploid, reduced temperature (13°C) PMID:8005438
- GCD6: reduction of function, classical genetics, reduced temperature (15°C) PMID:17526738
- GCD7: reduction of function, classical genetics, reduced temperature (25°C) PMID:30115954
- GCS1: null, classical genetics, reduced temperature (14°C) PMID:21562219
- GET4: null, classical genetics, reduced temperature (15°C) PMID:21912603
- GIM3: null, classical genetics, reduced temperature (14°C) PMID:9463374
- GIM5: null, classical genetics, reduced temperature (14°C) PMID:9463374
- GLC7: reduction of function, classical genetics, reduced temperature (14°C) PMID:23275890
- GLN4: reduction of function, classical genetics, reduced temperature (19°C) PMID:22180531
- GLO3: null, classical genetics, reduced temperature (15°C) PMID:9927415
- GTR1: null, classical genetics, reduced temperature (14°C) PMID:16143306; null, classical genetics, reduced temperature (15°C), growth is reduced relative to wt after exposure after exposure to reduced temperature; growth is res PMID:18245339; null, systematic mutation set, reduced temperature (15°C), growth is reduced by 50% of more relative to wt after exposure to reduced temperature for 20 hours a PMID:18245339
- GTR2: null, classical genetics, reduced temperature (14°C) PMID:16143306; null, systematic mutation set, reduced temperature (15°C), growth is reduced by 50% of more relative to wt after exposure to reduced temperature for 20 hours a PMID:18245339; null, classical genetics, reduced temperature (14°C) PMID:19374031
- GWT1: conditional, classical genetics, reduced temperature (16°C) PMID:16361252
- HFI1: null, systematic mutation set, reduced temperature (15°C), growth is reduced by 50% of more relative to wt after exposure to reduced temperature for 20 hours a PMID:18245339
- HHO1: null, classical genetics PMID:30025887
- HHT2: conditional, classical genetics, reduced temperature (14°C), experiments were done in an hht1 hhf1 null mutant background to reveal hht2 mutant phenotypes PMID:25711831
- HIP1: null, classical genetics, reduced temperature (22°C), requires 3 mM histidine for growth at 22 deg C on YEPD, while growth at 30 and 37 deg C is not affec PMID:3905514
- HMO1: null, classical genetics, reduced temperature (25°C) PMID:18187511
- HOG1: null, classical genetics, reduced temperature (12°C) PMID:22747505
- HOM3 (aspartate kinase): null, systematic mutation set, reduced temperature (15°C), growth is reduced by 50% of more relative to wt after exposure to reduced temperature for 20 hours a PMID:18245339
- HOM6: null, classical genetics, reduced temperature (6°C) PMID:20305002
- HPM1: null, classical genetics, YPD | low (16°C) PMID:35609787
- HPR1: null, classical genetics, reduced temperature (13°C) PMID:12395202
- HSP31: null, systematic mutation set, reduced temperature (15°C), growth is reduced by 50% of more relative to wt after exposure to reduced temperature for 20 hours a PMID:18245339
- HSP82: conditional, classical genetics, reduced temperature (14°C) PMID:8121410
- IBA57: null, systematic mutation set, reduced temperature (15°C), growth is reduced by 50% of more relative to wt after exposure to reduced temperature for 20 hours a PMID:18245339
- ILV5: unspecified, classical genetics, reduced temperature (14°C) PMID:16850347
- JJJ1: null, classical genetics, reduced temperature (23°C) PMID:17242366; null, classical genetics PMID:17438278; null, systematic mutation set PMID:17652132
- KCS1: null, systematic mutation set, reduced temperature (15°C), growth is reduced by 50% of more relative to wt after exposure to reduced temperature for 20 hours a PMID:18245339
- KRE33 (ribosome biosynthesis protein KRE33): reduction of function, classical genetics, reduced temperature (16°C) PMID:28542199
- KSS1: null, classical genetics, reduced temperature (12°C) PMID:22747505
- LIA1: null, classical genetics, reduced temperature (20°C), effect is slight PMID:19806183
- LSG1: null, classical genetics, reduced temperature (15°C) PMID:10669874
- LSM6: null, classical genetics, reduced temperature (20°C) PMID:19806183; null, classical genetics, reduced temperature (20°C), growth is also slow at permissive temperature PMID:19806183
- LSM7: null, classical genetics, reduced temperature (20°C) PMID:19806183
- LTE1: null, classical genetics PMID:17121813; null, systematic mutation set, reduced temperature (15°C), growth is reduced by 50% of more relative to wt after exposure to reduced temperature for 20 hours a PMID:18245339; null, classical genetics, reduced temperature (12°C) PMID:19948498
- LTV1: null, classical genetics, reduced temperature (18°C), slow growing but viable at all temperatures tested PMID:15611164
- MAK16: conditional, classical genetics, reduced temperature (20°C) PMID:387719
- MAY24 (May24p): null, systematic mutation set, reduced temperature (15°C), growth is reduced by 50% of more relative to wt after exposure to reduced temperature for 20 hours a PMID:18245339
- MCD4: null, classical genetics, reduced temperature (18°C) PMID:16233801
- MCK1: null, classical genetics, reduced temperature (11°C) PMID:2010084
- MCM4: conditional, classical genetics, reduced temperature (17°C) PMID:6749598
- MEC1: reduction of function, classical genetics, reduced temperature (23°C) PMID:33742106
- MEH1: null, classical genetics, reduced temperature (15°C), growth is reduced relative to wt after exposure after exposure to reduced temperature; growth is res PMID:18245339; null, systematic mutation set, reduced temperature (15°C), growth is reduced by 50% of more relative to wt after exposure to reduced temperature for 20 hours a PMID:18245339
- MID1: null, classical genetics, low calcium minimal medium (less than 10 mM CaCl2) | reduced PMID:16223494
- MOT2: null, systematic mutation set, reduced temperature (15°C), growth is reduced by 50% of more relative to wt after exposure to reduced temperature for 20 hours a PMID:18245339
- MPE1: conditional, classical genetics, reduced temperature (16°C) PMID:25135474; conditional, classical genetics, reduced temperature (16°C), poor growth PMID:25135474
- MRF1: null, systematic mutation set, reduced temperature (15°C), growth is reduced by 50% of more relative to wt after exposure to reduced temperature for 20 hours a PMID:18245339
- MRP51: null, systematic mutation set, reduced temperature (15°C), growth is reduced by 50% of more relative to wt after exposure to reduced temperature for 20 hours a PMID:18245339
- MRPL22: null, systematic mutation set, reduced temperature (15°C), growth is reduced by 50% of more relative to wt after exposure to reduced temperature for 20 hours a PMID:18245339
- MRPL38: null, systematic mutation set, reduced temperature (15°C), growth is reduced by 50% of more relative to wt after exposure to reduced temperature for 20 hours a PMID:18245339
- MSL5: conditional, classical genetics, reduced temperature (18°C), hypersensitive to cold temperature PMID:32732348
- MSS116: null, classical genetics, reduced temperature (18°C) PMID:20307546
- MSY1: null, systematic mutation set, reduced temperature (15°C), growth is reduced by 50% of more relative to wt after exposure to reduced temperature for 20 hours a PMID:18245339
- MTC2: null, systematic mutation set, reduced temperature (15°C), growth is reduced by 50% of more relative to wt after exposure to reduced temperature for 20 hours a PMID:18245339
- MTC4: null, systematic mutation set, reduced temperature (15°C), growth is reduced by 50% of more relative to wt after exposure to reduced temperature for 20 hours a PMID:18245339
- MTC6: null, systematic mutation set, reduced temperature (15°C), growth is reduced by 50% of more relative to wt after exposure to reduced temperature for 20 hours a PMID:18245339; null, classical genetics, reduced temperature (15°C), large reduction in growth at reduced temperature at atmospheric pressure; alleviated by conferring p PMID:38621657
- MTQ2: null, classical genetics PMID:16321977
- MYO5: reduction of function, classical genetics, permissive temperature (23°C), myo3Δ background PMID:16478726
- NCB2: conditional, classical genetics, reduced temperature (11°C) PMID:10713169
- NDC80: reduction of function, classical genetics, reduced temperature (14°C) PMID:23275890
- NEW1: null, classical genetics, reduced temperature (20°C) PMID:19806183
- NME1: reduction of function, classical genetics, reduced temperature (16°C) PMID:15254272
- NOG1: unspecified, classical genetics, non-permissive (25°C), inviable at 20°C, slow growth at 25°C PMID:31909713
- NOP12: null, classical genetics, reduced temperature (15°C) PMID:11452019
- NPL3: null, classical genetics, reduced temperature (20°C) PMID:19806183
- NSE1: reduction of function, classical genetics, reduced temperature (23°C) PMID:29119272
- NSR1 (Nsr1p): null, classical genetics, reduced temperature (15°C) PMID:11452019
- NUP159: conditional, classical genetics, permissive temperature (23°C) PMID:15574330
- OLI1: reduction of function, classical genetics PMID:2932333; reduction of function, classical genetics, nonfermentable carbon source (2% glycerol) | reduced tempera PMID:2885722
- PAC10: null, classical genetics, reduced temperature (14°C) PMID:9463374; null, classical genetics, reduced temperature (20°C) PMID:16415341; null, classical genetics, reduced temperature (15°C) PMID:16582437
- PAF1: null, classical genetics, reduced temperature (13°C) PMID:12395202; null, systematic mutation set, reduced temperature (15°C), growth is reduced by 50% of more relative to wt after exposure to reduced temperature for 20 hours a PMID:18245339
- PAN3: null, classical genetics, reduced temperature (16°C) PMID:19034519
- PAP2: null, classical genetics PMID:8647385; null, classical genetics, reduced temperature (16°C) PMID:12665575
- PAT1: null, classical genetics, reduced temperature (12°C), no growth PMID:27864078
- PCP1: null, classical genetics, reduced temperature (15°C) PMID:21912603
- PDR16: null, classical genetics, reduced temperature (15°C) PMID:12869188
- PDR17: null, classical genetics, reduced temperature (15°C) PMID:12869188
- PET9: dominant negative, classical genetics, glucose carbon source (YPD) | reduced temperature (25°C) PMID:18809618; reduction of function, classical genetics, glucose carbon source (YPD) | reduced temperature (25°C) PMID:18809618; reduction of function, classical genetics, reduced temperature (25°C) PMID:25833713
- PIN4: null, classical genetics, reduced temperature (20°C) PMID:19806183
- PLC1: null, systematic mutation set, reduced temperature (15°C), growth is reduced by 50% of more relative to wt after exposure to reduced temperature for 20 hours a PMID:18245339
- POL31 (DNA-directed DNA polymerase delta subunit POL31): conditional, classical genetics, reduced temperature (20°C) PMID:16949354
- POL32 (DNA polymerase delta subunit POL32): null, classical genetics, YPD | reduced temperature (15°C) PMID:9301024
- POP2: null, systematic mutation set, reduced temperature (15°C), growth is reduced by 50% of more relative to wt after exposure to reduced temperature for 20 hours a PMID:18245339; null, classical genetics, reduced temperature (12°C) PMID:27864078
